Organism: Homo sapiens
Source: Harmonizome dataset GO Biological Process Annotations 2023
Set type: biological process
Association: gene-biological process associations from curated gene annotations
Measurement: association by literature curation

Genes (21):
- PLK1 (polo like kinase 1)
- DRG1 (developmentally regulated GTP binding protein 1)
- HSPA1B (heat shock protein family A (Hsp70) member 1B)
- CHMP4A (charged multivesicular body protein 4A)
- CHMP2B (charged multivesicular body protein 2B)
- HNRNPU (heterogeneous nuclear ribonucleoprotein U)
- CHMP1B (charged multivesicular body protein 1B)
- PDCD6IP (programmed cell death 6 interacting protein)
- HSPA1A (heat shock protein family A (Hsp70) member 1A)
- CHMP6 (charged multivesicular body protein 6)
- CHMP7 (charged multivesicular body protein 7)
- CHMP4C (charged multivesicular body protein 4C)
- CHMP2A (charged multivesicular body protein 2A)
- CCSAP (centriole, cilia and spindle associated protein)
- EML3 (EMAP like 3)
- CEP97 (centrosomal protein 97)
- CHMP1A (charged multivesicular body protein 1A)
- VPS4B (vacuolar protein sorting 4 homolog B)
- TPR (translocated promoter region, nuclear basket protein)
- CHMP5 (charged multivesicular body protein 5)
- CHMP3 (charged multivesicular body protein 3)

Set: regulation of mitotic spindle assembly
Link: http://amigo.geneontology.org/amigo/term/GO_1901673
